Organism: Homo sapiens
Source: ChIP-Atlas target genes
Method: ChIP-seq peaks within 1 kb of the transcription start site, averaged over public experiments; at most 1,000 genes are listed

Genes ranked by mean peak score (1000):
NPAS4 IQSEC3 XKR7 HTR5A CELSR3 GLRA1 L1CAM RAB37 CPLX2 INSM2 BARHL1 SNAP25 CHGB RANBP3 EPHA10 SCRT1 MAPK8IP2 NTSR2 MTRNR2L2 HES3 LHFPL5 MTRNR2L8 CCDC92B SCRT2 PTPRS
PCNA HPCA SST GCFC2 SRRM3 OGDHL ANK1 CDIP1 SLC12A5 DNAJC6 LEMD3 HDAC2 SLC7A6OS PRMT7 PTPRN HEMK2 H4C12 EPM2A DTD2 PET117 KAT14 ABCC6 MMP24 HMGA1 RFC1
UNC80 ENOSF1 KLF11 NPPB CYB5R4 ANKRD36 SEZ6 CHRNB2 STK25 HECTD1 GRM1 PRKDC NSFL1C MCM4 RBM28 NBPF1 CACYBP SAYSD1 AATF USP14 PTDSS1 MTERF3 ODC1 RMND5A RNF130
ANKRD36C STMN3 NOC3L KCNK12 STX16 TMEM242 HBQ1 CEP295 RBM18 MRRF DHRS4L2 HDAC4 RRP1B HSF2BP TRIM44 POLE4 EIF4A3 VWC2L PMS2 AIMP2 SNRPB2 DNAJC11 SLC25A21 LRRC59 H4C11
NDUFAF5 ESF1 KDM3A ACSL3 POLR3E CDCA7 CHGA HEATR5A SRSF6 RABGGTA SVOP KANSL3 MED23 CRH FAM227B DTWD1 EVI5 DHRS4 ZNF23 AIP CHRM4 XKR9 LACTB2 ZCCHC7 DCP1A
WTAP SOD2 TBC1D13 MARCHF4 METTL9 VRK2 SCFD1 FITM2 UBE2Q1 ITPRID2 AKAIN1 WASHC1 VGF PIGF CRIPT GDAP1L1 CCNL1 HSPE1-MOB4 HSPE1 HSPD1 PIK3R3 MIPOL1 DYNLT2 ERMARD TUBGCP3
FUS USPL1 NRL HMGB1 GOPC GINS1 NOL7 FANCL CTNNB1 PUM2 POLR2J3 IKZF3 DPY19L4 THNSL1 DDX1 ATP5F1E MTF2 DHDDS ZFP1 E2F6 C14orf119 ACIN1 GFPT1 NT5DC1 NCOA5
MRPL3 SLC35F5 BRMS1L CPQ SCGN MFF USP40 POLR2C CDK5RAP1 MAT2A PMVK CRNKL1 CFDP1 CFAP61 PCMTD2 ZFYVE27 PHF3 GCA NUBP1 LUC7L THUMPD2 TRDMT1 ENO1 CCDC88C CMTR2
CALM1 BCL7B PDE1C HS3ST2 COPS7B H3-3B MOB4 SNRPB ZSWIM7 TTC19 PTP4A2 ANKEF1 TPH2 WDR35 STX18 KATNA1 DCAF11 WDSUB1 TMX4 SPOP UTP11 MRS2 G2E3 TCAIM TSEN15
RPL31 TM9SF1 CWC25 FRA10AC1 EFCAB13 CCDC83 SNX5 MGME1 MIA2 XYLB TINF2 PRMT5 LDAH SEZ6L2 ASPHD1 CERS6 GTF3C3 NEURL2 CTSA SEH1L PSMF1 PSMD3 ZNF219 HM13 DHX40
OPA1 SRSF1 OSBPL8 FAAH COPS6 BCL7C SLC7A5 EIF3CL EIF3C SLC25A10 FAM177A1 XPO5 TRMT6 SLC35A3 PYGB POLH MCM8 PTPN2 TASOR POLR1B PDE4C NUF2 AHI1 SRP54 SLBP
MRPL21 IGHMBP2 MTX2 LCLAT1 OPRM1 TOB1 POLG2 MEX3D CISD1 ZNF451 TTPAL RALGAPA1 DIABLO ATP6V1B2 ARL6IP1 PLEKHM3 NET1 MED31 C17orf100 RALY GTF3A GMNN EBAG9 TEFM PHF20
ABCB6 ZNF84 DCP1B CDK5RAP3 RSPH3 TIGD1 EIF4E2 CD302 ANKRD36B PGBD5 MRPL27 GPCPD1 EME1 HES6 AAR2 ZNFX1 MAPK14 LTV1 RPLP1 MARCHF7 ERLIN1 AGPS TMEM230 THOC3 TASP1
PFN4 FAM228B PSMD12 KIAA1958 HSDL2-AS1 PSMA1 PDE3B LRRC37A3 TTLL4 PPME1 C2CD3 XRN2 MAP1LC3B FBXO31 SF3A3 PCIF1 NGDN TMEM181 RGPD8 RGPD6 RGPD5 ALG1 ZSCAN30 SULT6B1 PYURF
PIGY PCK2 ORC2 HERC3 CEBPZOS CDC27 NAA20 H4C15 H4C14 H3C3 HAPSTR1 AARS2 THUMPD1 SOD1 SMARCE1 ZNF248 UGGT1 TOP1 SGF29 PCYOX1 OSER1 MRPL44 ANKAR ZNF280D TP53RK
SRPK1 PSMD7 ATP5MC2 VPS16 TMEM186 PMM2 PCED1A MAPK8 COCH ANAPC11 ALYREF MRPL58 EXD1 CHP1 ATIC PEX3 NANP MBIP ADAT2 SLC36A4 PHOSPHO2 CCDC88A CFAP210 CKLF-CMTM1 CKLF
RNF146 LIMS1 IPO4 EIF2D AP3B2 ZNF780B WASHC4 CNTRL CLTC C5 STAT1 GTF3C4 DDX31 CASC3 SYP SRSF2 MFSD11 ZGPAT VPS29 RAD9B DCPS ARFRP1 PLD6 PELI1 CFL2
PLEKHG4 CHEK1 ACTR5 TSPAN10 NPRL2 NPLOC4 CYB561D2 RUVBL1 NUP54 NPM1 EEFSEC EPHX2 STXBP6 PTPDC1 CEP68 CDC16 FAN1 NABP1 MYLIP MRPS5 ACYP2 TENT4B SMIM26 SLC39A3 ICE2
TMEM106B MMAA AKAP10 PDXDC1 VPS33A RAB10 MTHFD1 CNPY3 OXA1L CEP192 PLAG1 GPN1 FAM120B CHCHD7 CCDC121 PRKRA PJVK MTMR2 DYNLT1 EIF1 TTI1 RPRD1B MSH5 LATS1 GOSR1
ARL5A MRPL39 IFT70A CCT2 WRNIP1 SUMF2 SPATC1L NUDT4 DYNC1I2 DTX2 URGCP UBE2D4 RAP2B CD320 PDP2 CSE1L TBC1D19 RDH14 NPHP1 MTHFS EXOC2 XKR4 UFL1 TSN TRAF6
RAG1 PKIG MAP2K2 INTS12 H4C3 GSTCD CNPPD1 SMPD3 LOC100287896 LIPT2 COG7 TRIM8 TCFL5 SETD9 PSME3 LANCL1 CPS1 CCDC66 LOC112694756 EIF2S2 DNAH14 PSMD14 NDUFAB1 MKLN1 LRPPRC
ZNF473 VRK3 SGTA GOSR2 CC2D1A BRME1 SAR1B RTF2 NDUFC2-KCTD14 NDUFC2 ATP5MC3 WDR36 VPS37A MSMO1 CNOT7 SIRT5 PDRG1 MRPS35 GJA10 FBXL20 ABCA3 RPS7 RBM12 FBXO4 CPNE1
BICDL1 NME6 NCOA7 MGAT4A CPPED1 FERMT1 AURKAIP1 TMEM18 GMCL1 ASNS PCCB MCUR1 CTSL CCDC43 C15orf61 MTRFR ADGRG6 SCAND3 RIOK1 PTRHD1 HMGCS1 CENPO CAGE1 AGL ZNF341
ZNF337 TMEM70 ITGAV AMMECR1L ZNF391 TTC32 MAN1A1 H1-4 FIGNL1 ZNF783 USP4 TANK LRP2BP L3HYPDH JKAMP ANKRD37 ZNF644 ZNF292 CLCN7 AASDH SLC35B3 SLC25A32 GTF2H2C GTF2H2 DCAF13
D2HGDH TFRC LACC1 KIDINS220 CCDC122 ZNF326 SPAG4 SFT2D3 RWDD1 PARK7 NHLRC1 CEP126 ACBD6 UTP18 SF3B5 MBTD1 HHIPL1 CCDC85C APPBP2 ZC3H14 PRPF40A KPNB1 ARL6IP6 SURF6 MOGAT1
SNRNP48 HUS1 HDDC2 CRLS1 SEC23A RSL1D1 RNASEH1 NFKBIA MNAT1 ERCC3 CDC73 BBS2 ATG10 ZNF778 ZKSCAN8 SDHAF3 TRPC4AP TMEM41A NMI SLC25A13 KPNA2 GGA2 THBS4 RPL21 PHACTR2
MTX3 MTIF2 LSM2 TM2D3 PALB2 IFNGR1 DCTN5 ATAD2B ZDHHC21 TMEM131 H2BC17 H2AC17 EEF1AKMT1 SLMAP PTPN1 DUSP28 CIMIP6 BLM ANKMY1 SMAD2 MSH6 MAP3K3 REX1BD LAMP1 FAM163B
UBQLN1 TOMM34 STEAP1 RBL2 PLOD1 NDUFA10 MPHOSPH10 MCEE FMNL3 DNAJC10 ACTL6B TRMT61B SPAG16 RMDN2 RAB4A MAVS EFHD1 TMEM106C PCID2 CUL4A RNF227 PNPT1 PIP4K2B NDUFA12 ARPP19
NUP62 MARS2 IL4I1 FAM133B ATF5 TSLIG1 ROMO1 RIF1 RBBP4 NFS1 MPV17L FANCD2 EXOSC6 TENT4A STAMBP SCAMP5 GSPT1 DCXR COA7 STK35 PBLD KIAA1586 ITGB3BP HNRNPH3 GRIA2
FBXO33 EFTUD2 EFCAB7 COX18 CEP83 DNAAF19 SMG1 SMARCAL1 LDHA G6PC3 STAM2 NME2 KAT7 GINS3 WFDC3 SMIM13 PLLP LAMTOR5 GPHRB DNTTIP1 C1orf53 TMEM169 SIAH1 RAD50 PECR
EXD2 ACTR2 WDR27 TTC12 SMIM10L1 RPL27A PRH1-TAS2R14 LONP2 GDAP1 FTH1 EDEM2 DDX19A C6orf120 ABCC11 PSMG1 KIZ FANCF EEF2K COQ9 CLPP CIAPIN1 VAPB TRIP4 RPS15 PMPCB
DHRS4L1 TRMU TRAPPC6B NOP14 GRK4 ERCC4 DTNBP1 CUL9 AIG1 ZNF343 MRPS2 MAP3K2 KDM8 E2F3 DNAJA2 PIERCE1 BCAT1 TMA16 TAF5 PRMT2 MTG1 HLCS DDX19B CFAP43 ARFGAP3
USP39 SEC61A1 RIOK2 ACTR8 TAF1B RPL37 PRKAR1A HNRNPH1 CHD8 VARS2 TRMT11 SDR39U1 PDS5A MRPS31 LOC389831 KCTD18 IFT88 DUS4L-BCAP29 DUS4L CTSH COG5 UBOX5 STK4 SEC31A PPP1R3D
GPR78 FASTKD5 FAM217B DENND6A TOMM5 TNPO1 RAD23B NCOA3 AKAP7 SLC44A1 RRBP1 PMS1 ORMDL1 GGACT DDRGK1 CMTR1 CCDC59 RPL37A PRDX1 PPM1G MTCH2 INPP1 HBS1L TSLIG3B DTNB
DARS1 AGO3 ZNF843 SUMF1 SNF8 OXSM NGLY1 MRPL40 HIRA FN1 FAM185A FAM161B EMC8 COX4I1 COQ6 COPS7A CBX1 C6orf89 TCF25 REXO5 QTMAN GPR158 FTCDNL1 FNBP1L ERI2
C6orf136 C5orf63 TMEM260 SLC35A1 RPS15A PPP4R3A POGK EBPL ZNF770 SNAP47 RCBTB2 MCM6 JMJD4 CLGN SCN9A RPL5 RNF24 LAPTM4A IVNS1ABP ASCC1 ANAPC16 MSL2 GTF3C5 FBXW2 UCKL1
TBL3 RAE1 ORC5 ELAC1 BNIP3 AP5S1 ZFP30 RAD54L2 NLE1 RTTN PGRMC2 ALDOA RTEL1 REV3L IL17RB GPR6 CHDH WAPL VPS25 RNF6 NUP50 MLLT1 CCDC150 UGGT2 SRR
SMG6 RAD52 NEK9 GID8 DIDO1 CARNMT1 TMEM115 RPL12 RBL1 PSMC5 PRORP PPP2R3C PNN LRSAM1 FTSJ3 WDFY1 TIMM50 SLTM RSL24D1 MTR GARS1 ZBTB4 TVP23C SRPRB PYCR2
PPIL1 POLR2A PIGU ARL8B AMER3 UBA5 SF3A2 PTPN4 PLEKHJ1 PFDN4 PDIA3 MRM3 HPS5 HNRNPAB GTF2H1 GLOD4 FOXJ3 FILIP1L FANCA EPS8 CRYM C16orf46 ACAD11 ABCA5 SPG11
SDHAF4 RRN3 PEBP1 P4HA1 MARCHF6 FH ALMS1 ZBTB35 TCP1 STAT3 MRPL18 ATXN2L AMN ZSCAN26 ZNF638 SNRPD1 SCNN1G PPAN-P2RY11 PPAN MET MESP2 LRIF1 FOXRED2 EZH2 CIAO3

Factor: EEA1 (early endosome antigen 1)
